GO0017080 sodium channel regulator activity
Homo sapiens, miEAA, miRWalk GO mature

microRNAs (18):
hsa-miR-324-5p hsa-miR-103a-3p hsa-miR-210-3p hsa-miR-1296-5p hsa-miR-744-5p hsa-miR-32-5p hsa-miR-33a-5p hsa-miR-24-3p hsa-miR-423-5p hsa-miR-222-3p hsa-miR-296-3p hsa-miR-186-5p hsa-miR-122-5p hsa-miR-124-3p hsa-miR-335-5p hsa-miR-34a-5p hsa-miR-16-5p hsa-miR-505-3p
